# ZNF736 (zinc finger protein 736)

Organism: Homo sapiens
Source: ChEA3 tissue library, retina
Content: genes co-expressed with the factor in samples of this tissue

Co-expressed genes (300):
SHPRH, MDM4, NRDE2, ZNF717, ANGEL2, PTPN20, LRIG2, AFG2A, FNTA, REV3L, YAF2, ST8SIA1, AC000367.1, ZNF124, ZNF141, ALG10B, USP37, RP11-453N18.1, RP11-484L7.1, RP11-1023L17.1, ZNF268, MTHFD2L, CEP162, ZNF595, ARHGEF33,
KANSL1L, MTPAP, PCDHA9, THADA, ZBTB37, MPHOSPH9, ZNF891, KLHL32, ZNF462, FLVCR1, RP11-484L7.2, LRRC34, ITPRIPL1, PUS7L, FARP2, ATAD2B, TIGD1, ZNF678, ZDHHC21, ZNF273, BDP1, CSMD3, ZNF660, ATM, GUSBP2,
WDR89, DDHD1, TSEN2, ZNF620, CEP97, RP11-124L9.2, RANBP17, SYT16, NDUFAF6, POLR1HASP, DPH6, RP11-308D16.2, PCDHGA8, POU5F2, ZGRF1, ANKRD36B, GON4L, AC010886.2, KIF27, CCDC138, TMEM161B, GUSBP1, AGO3, SLC60A2, ZNF107,
TBC1D31, LRRTM4, MMS22L, SLC38A9, RP11-157K17.5, PAPOLB, AKAP19, N4BP2L2, UBE3D, RP5-1021I20.4, CENPC, ACSM6, TBCK, CATSPERE, ZNF250, CROCCP3, RP11-176H8.1, TUBA5P, CDC14A, HLA-DOA, KIAA0586, TET2, ZNF451, ANKRD31, FER,
EHMT1, GPALPP1, SERPINA10, ANKRD26, HACE1, N4BP2, AFG1L, SFXN2, ZNF280D, LMO3, RPS6KL1, GPATCH2, ESYT3, PTBP2, TAS2R30, AC104304.4, METTL6, RP11-1264N5.1, HMBOX1, ZRANB3, LINS1, FAM151B, CBR4, EFCAB10, UNC80,
AGBL3, FBXL4, GPRIN3, GGNBP1, CYSLTR2, CCDC150, NEU3, ZNF37A, CCDC66, GUSBP9, ZNF713, MBD5, MTND2P26, POU2F1, ANKRD36C, RP11-497H16.7, PAPOLG, ZBTB11, VPS13B, PRH2, USP15, XX-CR54.1, MDN1, ZBTB25, TEX35,
CEP43, TRMT44, SCYL3, DMAC2L, MTCO1P15, SEC22A, SPATA1, LCORL, CFL1P1, ANKS1B, CCDC180, RP11-74E24.2, PPIP5K2, HYCC2, CHRM5, ZNF292, PTCD3, ZNF37BP, MTATP6P15, PLG, PAX5, STK31, ERCC6L2, C2CD3, RP11-111M22.2,
OLAH, ZNF789, SUPT3H, GMEB1, HAUS1P3, DCHS2, ZPBP2, MAP3K4, HDAC1P2, YIPF4, ACSBG1, AC002429.5, PROX2, PBX1, ZNF786, ACBD7, SNX13, VPS50, AKR7L, CCDC60, MSANTD1, AC010980.2, SLCO5A1, TRMT10B, TTN,
WDR41, QSER1, NOPCHAP1, CDKAL1, RASGEF1B, MAPKAPK5, VWC2L, SLC25A16, IRAK3, LRCH3, IBA57, GSG1, ZNF445, B4GALNT2, PREX2, ZNF788P, GPR137C, GPR21, SLC22A25, PSMG4, TUT4, ESR2, AL365202.1, ZNF619, RIF1,
AC063976.7, RP11-203I2.2, RC3H1, LYRM7, CNOT2, ZFAT, ADCY2, CEP135, PCDHA10, RP11-159H10.1, PKD2L2, PRDM5, RALGAPA1P1, SLC1A6, INTU, CEP295, CSPP1, SMIM8, TRMT9B, RP11-617J18.1, ZNF670, GPR22, SDCCAG8, AC024067.1, RP11-10O17.1,
C3orf49, SUGT1, C4orf17, DFFB, KLRG1, KDM5A, FAM163A, LCOR, HNRNPDP2, RP11-124L9.1, BIRC6, KBTBD6, TBL1XR1, PDCD6IPP2, MTERF1, CCDC171, KLLN, TTC7B, TAS2R64P, SLC35F4, SLC26A8, NANOGP5, EYS, VPS54, BDH1,
MTCL3, PTPN4, RIPPLY2, ZC3H14, CC2D2B, RP11-1036F1.1, TBC1D7, SECISBP2, HINFP, RPL23AP17, ZMYM2, INTS4, QTMAN, XKR4, DCLRE1C, QTRT2, KCNA3, GTPBP10, ZNF471, ASPA, TEX15, GPATCH2L, GTF2IP11, DDX18P5, ODF2L
